Organism: Rattus norvegicus
Source: miEAA, GO Annotations indirect mature

microRNAs (1):
- rno-miR-29b-3p

microRNA set: integrin activation (GO:0033622)
